Organism: Rattus norvegicus
Source: Rat Genome Database disease ontology annotations
Evidence codes: ISO sequence orthology

Genes annotated directly (1):
- Phactr1 (phosphatase and actin regulator 1): ISO from CTD PMID:25420145

Further genes annotated to more specific terms (73):
- Mmp3 (matrix metallopeptidase 3)
- Acvr1 (activin A receptor type 1)
- Scgb1a1 (secretoglobin family 1A member 1)
- Nos3 (nitric oxide synthase 3)
- Jag1 (jagged canonical Notch ligand 1)
- Serpine1 (serpin family E member 1)
- Postn (periostin)
- Mmp9 (matrix metallopeptidase 9)
- Tgfb1 (transforming growth factor, beta 1)
- Mir223 (microRNA 223)
- Slit2 (slit guidance ligand 2)
- Mir145 (microRNA 145)
- Tagln (transgelin)
- Spon2 (spondin 2)
- Heyl (hes-related family bHLH transcription factor with YRPW motif-like)
- Hey1 (hes-related family bHLH transcription factor with YRPW motif 1)
- Myh9 (myosin, heavy chain 9)
- Il1rn (interleukin 1 receptor antagonist)
- Cflar (CASP8 and FADD-like apoptosis regulator)
- Notch2 (notch receptor 2)
- Klf4 (KLF transcription factor 4)
- Itgav (integrin subunit alpha V)
- Tgfb3 (transforming growth factor, beta 3)
- H19 (H19 imprinted maternally expressed transcript)
- Tgfbr1 (transforming growth factor, beta receptor 1)
- Ptpn11 (protein tyrosine phosphatase, non-receptor type 11)
- Parp1 (poly (ADP-ribose) polymerase 1)
- Alox12 (arachidonate 12-lipoxygenase, 12S type)
- Ptgis (prostaglandin I2 synthase)
- Plat (plasminogen activator, tissue type)
- Dusp1 (dual specificity phosphatase 1)
- Hp (haptoglobin)
- Sp1 (Sp1 transcription factor)
- Rangap1 (RAN GTPase activating protein 1)
- Ptpn1 (protein tyrosine phosphatase, non-receptor type 1)
- Nono (non-POU domain containing, octamer-binding)
- Hdac4 (histone deacetylase 4)
- Icam1 (intercellular adhesion molecule 1)
- Gc (vitamin D binding protein)
- Abcc8 (ATP binding cassette subfamily C member 8)
- Serpinf1 (serpin family F member 1)
- Smad3 (SMAD family member 3)
- Notch1 (notch receptor 1)
- Csf1r (colony stimulating factor 1 receptor)
- Csf3 (colony stimulating factor 3)
- Gp6 (glycoprotein 6)
- Ccna2 (cyclin A2)
- Pparg (peroxisome proliferator-activated receptor gamma)
- Hey2 (hes-related family bHLH transcription factor with YRPW motif 2)
- Agtr1a (angiotensin II receptor, type 1a)
- Igf1 (insulin-like growth factor 1)
- Ppargc1a (PPARG coactivator 1 alpha)
- Foxo3 (forkhead box O3)
- Il18 (interleukin 18)
- Mmp2 (matrix metallopeptidase 2)
- Ager (advanced glycosylation end product-specific receptor)
- Robo1 (roundabout guidance receptor 1)
- Tfpi2 (tissue factor pathway inhibitor 2)
- Map3k5 (mitogen-activated protein kinase kinase kinase 5)
- Notch3 (notch receptor 3)
- Mir126b (microRNA 126b)
- Ccl2 (C-C motif chemokine ligand 2)
- Cbl (Cbl proto-oncogene)
- Acta2 (actin alpha 2, smooth muscle)
- Carmn (cardiac mesoderm enhancer-associated non-coding RNA)
- Itgb3 (integrin subunit beta 3)
- Ccn2 (cellular communication network factor 2)
- Tgfbr2 (transforming growth factor, beta receptor 2)
- Pdgfd (platelet derived growth factor D)
- Myc (MYC proto-oncogene, bHLH transcription factor)
- Igf1r (insulin-like growth factor 1 receptor)
- Pcna (proliferating cell nuclear antigen)
- Pcsk5 (proprotein convertase subtilisin/kexin type 5)

Disease: Cerebrovascular Trauma
Penetrating and nonpenetrating traumatic injuries to an extracranial or intracranial blood vessel that supplies the brain. This includes the CAROTID ARTERIES; VERTEBRAL ARTERIES; MENINGEAL ARTERIES; CEREBRAL ARTERIES; veins, and venous sinuses.
Identifier: DOID:9001829
Synonyms: Brain Vascular Injury; Brain Vascular Trauma; Vascular Brain Injuries; vascular brain injury; Vascular Traumas, Brain
Parent terms: is a cerebrovascular disease; is a Nervous System Trauma
Child terms with annotated genes: Carotid Artery Injuries (72); Traumatic Subarachnoid Hemorrhage (1)
